Organism: Mus musculus
Source: CellMarker 2.0
Tissue: Skin
Condition: normal

Marker genes (1):
- Prrx1 (paired related homeobox 1): experiment (PMID 33176144)

Cell type: Progenitor, Skin
Cell Ontology: CL:0002351
Papers: Prrx1 Fibroblasts Represent a Pro-fibrotic Lineage in the Mouse Ventral Dermis. Cell reports 2020 (PMID 33176144)
